Organism: Mus musculus
Source: Enrichr library MGI Mammalian Phenotype 2017
Set type: genes associated with a phenotype

Genes (60):
Abcg2, Dok1, Asxl1, Bmi1, Cbfb, Cbl, Cdkn1a, Cebpa, Cebpe, Chordc1, Creb3l1, Csf1, Csf2rb, Csf3r, Ctc1, Ctsg, Diaph1, Dido1, Dkc1, Fes, Fig4, Gadd45a, Gadd45b, Gja1, Gpc3,
Id1, Ifng, Ikbkg, Il13ra2, Il6st, Jak2, Jam2, Kmt2e, Lgmn, Lrfn2, Matk, Mecom, Mir146, Msi2, Nfkb1, Npm1, Per2, Picalm, Prdx2, Ptpn2, Ptprc, Rad50, Rgs18, Runx1, Sac3d1,
Sipa1, Slc37a4, Smap1, Tal1, THUMPD3-AS1, Trim21, Twsg1, Was, Xrcc5, Xrcc6

Gene list: MP:0002398 abnormal bone marrow cell morphology/development
